# exocrine pancreatic insufficiency

Organism: Danio rerio
Source: Alliance of Genome Resources disease annotations
Evidence codes: IEA electronic annotation

A pancreas disease that is characterized by the inability of the exocrine pancreas to produce and secrete an adequate amount of digestive enzymes into the small intestine.

Associated genes (7):
- cftr (CF transmembrane conductance regulator): implicated via orthology, IEA based on CFTR (Hsa)
- cox4i1l (cytochrome c oxidase subunit 4I1, like): implicated via orthology, IEA based on COX4I2 (Hsa)
- cox4i2 (cytochrome c oxidase subunit 4I2): implicated via orthology, IEA based on COX4I2 (Hsa)
- si (sucrase-isomaltase): marker via orthology, IEA based on Si (Rno)
- slc6a14 (solute carrier family 6 member 14): implicated via orthology, IEA based on SLC6A14 (Hsa)
- slc9a3.1 (solute carrier family 9 member A3, tandem duplicate 1): implicated via orthology, IEA based on SLC9A3 (Hsa)
- slc9a3.2 (solute carrier family 9 member A3, tandem duplicate 2): implicated via orthology, IEA based on SLC9A3 (Hsa)

Further genes annotated to more specific terms (7):
efl1, eif6, pes1, rpl3, sbds, srp54, ubr1

Identifier: DOID:13316
Synonyms: EPI; exocrine pancreatic insufficiencies; pancreatic insufficiencies; pancreatic insufficiency
Parent terms: is a pancreas disease
Child terms with annotated genes: Shwachman-Diamond syndrome (6); Johanson-Blizzard syndrome (1)
